mixed gonadal dysgenesis
Homo sapiens, Rat Genome Database disease ontology annotations

A gonadal dysgenesis that is characterized by progressive loss of primordial cells on the developing glands of an embryo, leading to extremely hypoplastic and dysfuctioning gonads resulting in one differentiated gonad and either a streak gonad or streak testis.

Identifier: DOID:14449
Parent terms: is a gonadal dysgenesis; is a Sex Chromosome Disorders of Sex Development
Evidence codes: IAGP association of genotype and phenotype

Genes annotated directly (1):
- AR (androgen receptor): IAGP from ClinVar PMID:25741868
